cataract 33
Mus musculus, Alliance of Genome Resources disease annotations

A cataract that has material basis in homozygous mutation in the beaded filament structural protein-1 gene (BFSP1) on chromosome 20p12.

Identifier: DOID:0110264
Synonyms: BFSP1-RELATED CONDITION; CATARACT 33, MULTIPLE TYPES; cortical cataract 33; CTRCT33
Parent terms: is a autosomal dominant disease; is a autosomal recessive disease; is a cataract
Evidence codes: IEA electronic annotation

Associated genes (1):
- Bfsp1 (beaded filament structural protein 1, in lens-CP94): implicated via orthology, IEA based on BFSP1 (Hsa)
